MAGEB16 (Homo sapiens): relations recorded in curated interaction databases

MAGEB16 interacts with MAGEA4 (IntAct/BioGRID) [PMID 26186194, 28514442, 33961781].